Lhx2 (LIM homeobox protein 2)
Mus musculus, TFLink, small-scale evidence

Targets (7):
- Cga (glycoprotein hormones, alpha subunit): inferred by curator [TRRUST]; PMID 29087512, 17446187, 7513049
- Rax (retina and anterior neural fold homeobox): inferred by curator [TRRUST]; PMID 25505333, 29087512
- Robo2 (roundabout guidance receptor 2): inferred by curator [TRRUST]; PMID 29087512, 23136391
- Rarres2 (retinoic acid receptor responder (tazarotene induced) 2): inferred by curator [TRRUST]; PMID 25505333, 29087512
- Prkra (protein kinase, interferon inducible double stranded RNA dependent activator): chromatin immunoprecipitation assay, inferred by curator [GTRD, TRRUST]; PMID 25505333, 29087512, 27924024
- Or8a1 (olfactory receptor family 8 subfamily A member 1): inferred by curator [TRRUST]; PMID 29087512, 17350283
- Tshb (thyroid stimulating hormone, beta subunit): inferred by curator [TRRUST]; PMID 29087512, 17446187
